# abnormal cellular cementum morphology

Organism: Mus musculus
Source: Mouse Genome Informatics, Mammalian Phenotype annotations of single-gene genotypes

any structural anomaly of the layer of cementum that contains cementocytes in lacunae; it is most abundant on the apical portion of the tooth root and in the furcation areas of multirooted teeth, and has a role in posteruptive adjustment of tooth position

Genes whose perturbation gives this phenotype (2):
- Alpl (alkaline phosphatase, liver/bone/kidney): Alpl<tm2.1Jlm>/Alpl<+> PMID:25716980
- Dmp1 (dentin matrix protein 1): Dmp1<tm1Mis>/Dmp1<tm1Mis> PMID:18573980

Identifier: MP:0030546
Synonyms: abnormal cellular intrinsic fiber cementum morphology; abnormal secondary cementum morphology
Parent terms: is a abnormal cementum morphology
Child terms with annotated genes: abnormal cementocyte lacunocanalicular system morphology (1)
